microRNA set: C/EBP complex (GO:1990647)
Species: Homo sapiens
Database: miEAA, GO Annotations indirect mature

microRNAs (59):
hsa-miR-4254, hsa-miR-616-5p, hsa-miR-4434, hsa-miR-548t-5p, hsa-miR-6129, hsa-miR-185-5p, hsa-miR-423-5p, hsa-miR-421, hsa-miR-374a-3p, hsa-miR-6873-5p, hsa-miR-124-3p, hsa-miR-744-5p, hsa-miR-3613-3p, hsa-miR-4516, hsa-miR-1226-3p, hsa-miR-155-5p, hsa-miR-4510, hsa-miR-371b-5p, hsa-miR-191-5p, hsa-miR-193a-5p, hsa-miR-4477a, hsa-miR-22-5p, hsa-miR-181a-5p, hsa-miR-6878-5p, hsa-miR-374a-5p,
hsa-miR-3184-5p, hsa-miR-4677-5p, hsa-miR-513c-5p, hsa-miR-3116, hsa-miR-138-5p, hsa-miR-6133, hsa-miR-5703, hsa-miR-4644, hsa-miR-548n, hsa-miR-514b-5p, hsa-miR-548az-5p, hsa-let-7c-5p, hsa-miR-2467-3p, hsa-miR-125b-5p, hsa-miR-373-5p, hsa-miR-663a, hsa-miR-4688, hsa-miR-34a-5p, hsa-miR-6127, hsa-miR-2116-5p, hsa-miR-561-3p, hsa-miR-4255, hsa-miR-21-5p, hsa-miR-4306, hsa-miR-372-5p,
hsa-miR-6760-5p, hsa-miR-486-3p, hsa-miR-6743-5p, hsa-miR-6720-3p, hsa-miR-1-3p, hsa-miR-371a-5p, hsa-miR-382-3p, hsa-miR-6130, hsa-miR-5192
